# Aplasia/Hypoplasia Of The Earlobes

Organism: Homo sapiens
Source: Harmonizome dataset DisGeNET Gene-Disease Associations
Set type: disease
Association: gene-disease associations curated from genetic association studies
Measurement: genetic association by data aggregation from genome-wide association and other genetic association studies

Absence or underdevelopment of the ear lobes. (Human Phenotype Ontology, HP_0009906)

Genes (11):
- PCNT (pericentrin)
- VPS13B (vacuolar protein sorting 13 homolog B)
- HBA2 (hemoglobin subunit alpha 2)
- LMNA (lamin A/C)
- SEMA3E (semaphorin 3E)
- FLI1 (Fli-1 proto-oncogene, ETS transcription factor)
- FGFR2 (fibroblast growth factor receptor 2)
- HBA1 (hemoglobin subunit alpha 1)
- ZMPSTE24 (zinc metallopeptidase STE24)
- CHD7 (chromodomain helicase DNA binding protein 7)
- COL3A1 (collagen type III alpha 1 chain)

Link: https://www.disgenet.org/browser/0/1/0/C1851792
